Gene list: a2a
Species: Homo sapiens
Database: Harmonizome dataset GeneRIF Biological Term Annotations
Set type: biological term
Association: gene-biological term associations from literature-supported statements describing functions of genes
Measurement: association by literature curation

Genes (35):
ADORA2B CHRNA3 IL1B DRD2 MMP9 ADORA3 ADRA2B CCR7 MIR214 HSPA4 YY1 CYP27A1 BCL2L1 CASP9 GNAL P2RY12 EPAS1 IL4 KCNN4 SNCA CFTR CASP3 MIR16-1 NT5E ADORA1
ADORA2A HSP90AA1 TNF HTT BID ADA SLC29A1 CHRNB4 MIR15A P2RY1
